production of molecular mediator involved in inflammatory response
Homo sapiens, miEAA, miRPathDB GO Biological process mature

microRNAs (2):
- hsa-miR-205-5p
- hsa-miR-200a-3p
